Phenotype: increased urine urea nitrogen level
Species: Mus musculus
Database: Mouse Genome Informatics, Mammalian Phenotype annotations of single-gene genotypes
Description: abnormally high amounts of nitrogen in the form of urea in the urine
Identifier: MP:0011466
Parent terms: is a abnormal urine urea nitrogen level

Genes whose perturbation gives this phenotype (3):
- Slc14a2 (solute carrier family 14 (urea transporter), member 2): Slc14a2<tm1Raf>/Slc14a2<tm1Raf> PMID:15829709
- Slc5a2 (solute carrier family 5 (sodium/glucose cotransporter), member 2): Slc5a2<tm1Lex>/Slc5a2<tm1Lex> PMID:23149623
- Stub1 (STIP1 homology and U-Box containing protein 1): Stub1<tm1Cpat>/Stub1<tm1Cpat> PMID:29242247; Stub1<em1Schiz>/Stub1<em1Schiz> PMID:29242247
